Inner_hair_cell
Homo sapiens, Enrichr library Jensen TISSUES

Set type: genes or proteins expressed in a tissue or cell type
Resource: http://tissues.jensenlab.org/

Genes (37):
- ANKRD22 (ankyrin repeat domain 22)
- ATOH1 (atonal bHLH transcription factor 1)
- ATP2B2 (ATPase plasma membrane Ca2+ transporting 2)
- BARHL1 (BarH like homeobox 1)
- BDNF (brain derived neurotrophic factor)
- BSN (bassoon presynaptic cytomatrix protein)
- CABP2 (calcium binding protein 2)
- CABP4 (calcium binding protein 4)
- CACNA1D (calcium voltage-gated channel subunit alpha1 D)
- CDH23 (cadherin related 23)
- CHRNA10 (cholinergic receptor nicotinic alpha 10 subunit)
- CLRN1 (clarin 1)
- CTBP2 (C-terminal binding protein 2)
- DIAPH3 (diaphanous related formin 3)
- EIF4G2 (eukaryotic translation initiation factor 4 gamma 2)
- ELMOD1 (ELMO domain containing 1)
- GIPC3 (GIPC PDZ domain containing family member 3)
- KCNQ4 (potassium voltage-gated channel subfamily Q member 4)
- MCOLN3 (mucolipin TRP cation channel 3)
- MYO15A (myosin XVA)
- MYO6 (myosin VI)
- NTF3 (neurotrophin 3)
- PLBD1 (phospholipase B domain containing 1)
- SFSWAP (splicing factor SWAP)
- SLC17A8 (solute carrier family 17 member 8)
- SLC1A3 (solute carrier family 1 member 3)
- SLC26A5 (solute carrier family 26 member 5)
- SLC7A14 (solute carrier family 7 member 14)
- SYBU (syntabulin)
- TMC1 (transmembrane channel like 1)
- TMC2 (transmembrane channel like 2)
- TMC3 (transmembrane channel like 3)
- TMEM126A (transmembrane protein 126A)
- TMEM132E (transmembrane protein 132E)
- TPRN (taperin)
- VAMP1 (vesicle associated membrane protein 1)
- WHRN (whirlin)
